NF-kappaB-inducing kinase activity
Homo sapiens, miEAA, miRPathDB GO Molecular function mature

microRNAs (5):
- hsa-miR-146a-5p
- hsa-miR-21-5p
- hsa-miR-34a-5p
- hsa-miR-892b
- hsa-miR-96-5p
